microRNA set: Arhgap23
Species: Mus musculus
Database: miEAA, miRTarBase mature

microRNAs (7):
- mmu-miR-5127
- mmu-miR-532-3p
- mmu-miR-7b-5p
- mmu-miR-342-3p
- mmu-miR-150-5p
- mmu-miR-3072-3p
- mmu-miR-377-3p
